Organism: Gallus gallus
Source: Gene Ontology annotations
Aspect: biological process
Evidence codes: IEA electronic annotation; ISS sequence or structural similarity

Genes annotated directly (2):
- GOT1 (glutamic-oxaloacetic transaminase 1): involved in, ISS
- PGP (phosphoglycolate phosphatase): involved in, IEA; ISS

GO term: glycerol biosynthetic process
The chemical reactions and pathways resulting in the formation of glycerol, 1,2,3-propanetriol, a sweet, hygroscopic, viscous liquid, widely distributed in nature as a constituent of many lipids.
Identifier: GO:0006114
Synonyms: glycerol anabolism; glycerol biosynthesis; glycerol formation; glycerol synthesis
Parent terms: is a glycerol metabolic process; is a alditol biosynthetic process
